PKMYT1 (Homo sapiens): relations recorded in MSigDB transcription factor motif sets

PKMYT1 has its expression controlled by E2F1; E2F4; RB1; TFDP1; TFDP2.